regulation of response to tumor cell
Homo sapiens, Gene Ontology annotations

Any process that modulates the frequency, rate, or extent of a response to tumor cell.

Identifier: GO:0002834
Synonyms: regulation of response to tumour cell
Parent terms: is a regulation of response to biotic stimulus
Regulates: regulates response to tumor cell
Child terms with annotated genes: negative regulation of response to tumor cell (11); positive regulation of response to tumor cell (18); regulation of immune response to tumor cell (32)
Aspect: biological process
Evidence codes: IDA direct assay

Genes annotated directly (1):
- DAPK1 (death associated protein kinase 1): involved in, IDA PMID:11573098

Complexes and other annotated entities (1):
- DAPK1 - calmodulin complex: involved in, IDA PMID:11573098

Further genes annotated to more specific terms (32):
- AHR (aryl hydrocarbon receptor)
- BTLA (B and T lymphocyte associated)
- CD160 (CD160 molecule)
- CD226 (CD226 molecule)
- CD274 (CD274 molecule)
- CEACAM1 (CEA cell adhesion molecule 1)
- CRTAM (cytotoxic and regulatory T cell molecule)
- FBXO38 (F-box protein 38)
- GSDME (gasdermin E)
- HAVCR2 (hepatitis A virus cellular receptor 2)
- HLA-DRB1 (major histocompatibility complex, class II, DR beta 1)
- HLA-DRB3 (major histocompatibility complex, class II, DR beta 3)
- HMGB1 (high mobility group box 1)
- HRG (histidine rich glycoprotein)
- HSPD1 (heat shock protein family D (Hsp60) member 1)
- IL12A (interleukin 12A)
- IL12B (interleukin 12B)
- IL4I1 (interleukin 4 induced 1)
- KLHL22 (kelch like family member 22)
- LAG3 (lymphocyte activating 3)
- MAPK3 (mitogen-activated protein kinase 3)
- MR1 (major histocompatibility complex, class I-related)
- NECTIN2 (nectin cell adhesion molecule 2)
- PDCD1 (programmed cell death 1)
- PRKAA1 (protein kinase AMP-activated catalytic subunit alpha 1)
- PVR (PVR cell adhesion molecule)
- SLC22A13 (solute carrier family 22 member 13)
- TGFB1 (transforming growth factor beta 1)
- TNFRSF14 (TNF receptor superfamily member 14)
- UFL1 (UFM1 specific ligase 1)
- USP5 (ubiquitin specific peptidase 5)
- YWHAG (tyrosine 3-monooxygenase/tryptophan 5-monooxygenase activation protein gamma)
